# puromycin

Organism: Homo sapiens
Source: DSigDB
Evidence: PubChem bioassay activity

Targets (2):
- STK33 (serine/threonine kinase 33)
- MITF (melanocyte inducing transcription factor)
